CABLES2
Homo sapiens, Harmonizome dataset Pathway Commons Protein-Protein Interactions

Cdk5 and Abl enzyme substrate 2.  (NCBI Entrez Gene Database, 81928)

Link: http://www.ncbi.nlm.nih.gov/gene/81928
Set type: interacting protein
Association: protein-protein associations from low-throughput or high-throughput protein-protein interaction data
Measurement: association by data aggregation

Genes (30):
- ABL1 (ABL proto-oncogene 1, non-receptor tyrosine kinase)
- C2CD5 (C2 calcium dependent domain containing 5)
- CABLES1 (Cdk5 and Abl enzyme substrate 1)
- CCNA2 (cyclin A2)
- CCNB1 (cyclin B1)
- CCND2 (cyclin D2)
- CCND3 (cyclin D3)
- CCT2 (chaperonin containing TCP1 subunit 2)
- CCT3 (chaperonin containing TCP1 subunit 3)
- CCT4 (chaperonin containing TCP1 subunit 4)
- CCT5 (chaperonin containing TCP1 subunit 5)
- CCT6A (chaperonin containing TCP1 subunit 6A)
- CCT7 (chaperonin containing TCP1 subunit 7)
- CCT8 (chaperonin containing TCP1 subunit 8)
- CDK18 (cyclin dependent kinase 18)
- CDK3 (cyclin dependent kinase 3)
- CDK5 (cyclin dependent kinase 5)
- CDK5R1 (cyclin dependent kinase 5 regulatory subunit 1)
- CDKN1A (cyclin dependent kinase inhibitor 1A)
- CDKN1B (cyclin dependent kinase inhibitor 1B)
- DCLK3 (doublecortin like kinase 3)
- FIBP (FGF1 intracellular binding protein)
- GLUD1 (glutamate dehydrogenase 1)
- HSP90AA1 (heat shock protein 90 alpha family class A member 1)
- HSP90AB1 (heat shock protein 90 alpha family class B member 1)
- STIP1 (stress induced phosphoprotein 1)
- TCP1 (t-complex 1)
- TMEM94 (transmembrane protein 94)
- TP53 (tumor protein p53)
- TRAP1 (TNF receptor associated protein 1)
